PD232047
Homo sapiens, Probes & Drugs

Targets (11):
- ALDH1A1 (aldehyde dehydrogenase 1 family member A1): biochemical pActivity 5.75
- ATM (ATM serine/threonine kinase): biochemical pActivity 4.65
- CASP1 (caspase 1): biochemical pActivity 4.8
- CASP7 (caspase 7): biochemical pActivity 4.8
- GAA (alpha glucosidase): biochemical pActivity 4.55
- GLA (galactosidase alpha): biochemical pActivity 4.4
- HPGD (15-hydroxyprostaglandin dehydrogenase): biochemical pActivity 4.9
- HSD17B10 (hydroxysteroid 17-beta dehydrogenase 10): biochemical pActivity 5.4
- IMPA1 (inositol monophosphatase 1): biochemical pActivity 4.97
- KDM4E (lysine demethylase 4E): biochemical pActivity 4.6
- LEF: biochemical pActivity 4.6
